Hydrophis platurus: curated Gene Ontology annotations
Source: UniProt-GOA
Evidence codes: EXP inferred from experiment

extracellular region (cellular component, GO:0005576)
- P62388 (Pelamitoxin a): located in, EXP PMID:1014035
